Organism: Sus scrofa
Source: Gene Ontology annotations
Aspect: biological process
Evidence codes: IEA electronic annotation

Genes annotated directly (1):
- SHANK1 (SH3 and multiple ankyrin repeat domains 1): involved in, IEA

GO term: righting reflex
A reflex process in which an animal immediately tries to turn over after being placed in a supine position.
Identifier: GO:0060013
Synonyms: righting response
Parent terms: is a reflex
